Organism: Mus musculus
Source: Mouse Genome Informatics, Mammalian Phenotype annotations of single-gene genotypes

Genes whose perturbation gives this phenotype (2):
- Cd40 (CD40 antigen): Cd40<tm1Kik>/Cd40<tm1Kik> PMID:10760808
- Fcgr3 (Fc receptor, IgG, low affinity III): Fcgr3<tm1Jsv>/Fcgr3<tm1Jsv> PMID:8769481

Phenotype: decreased susceptibility to type II hypersensitivity reaction
less likelihood of or resistance to developing a response caused by an Ag-Ab reaction; antibodies are directly or indirectly cytotoxic to antigens on cell surfaces or in connective tissues; most often involves IgG and IgM; complement activation is usually involved
Identifier: MP:0005612
Synonyms: decreased susceptibility to antibody-mediated cellular toxicity; decreased susceptibility to cytotoxic type hypersensitivity; increased resistance to antibody-mediated cellular toxicity; increased resistance to cytotoxic type hypersensitivity; increased resistance to type II hypersensitivity reaction; reduced susceptibility to type II hypersensitivity reaction
Parent terms: is a abnormal type II hypersensitivity reaction; is a decreased acute inflammation
